Gene list: SZ in posterior parahippocampal cortex
Species: Homo sapiens
Database: Harmonizome dataset Allen Brain Atlas Prenatal Human Brain Tissue Gene Expression Profiles
Set type: tissue
Association: gene-tissue associations by differential expression of gene across tissues
Measurement: gene expression by microarray

High expression (1640):
RRM2, ZNF624, DOCK8-AS1, TNFRSF10C, PDE6H, LOC730268, SYDE1, LARS1, CHTF8, BCL2L14, OSBP, ABCA11P, IKZF5, ATP7A, SMG7, PLA2G2A, FBXO43, MTMR4, ATP5MC2, PARP3, MFGE8, SLC25A30, ZNF184, CNGA3, SGO2,
MYL10, HYMAI, FURIN, ZNF773, PCDHGB2, DIDO1, C2CD4A, FAM53A, CRTC3, KDM5A, ZCWPW2, ACP3, LOC256374, LIAS, ADORA1, SCYL2, CMKLR2, UNC13B, UBE3B, RNA28S5, ALOX12P2, LINC01205, FAM238C, PDE3B, FEM1B,
ERLIN1, CAPN9, PPP1R9B, PABPC1L, ZBTB48, ZSCAN20, UNG, LDAH, AKAP11, SMYD4, PKN2, RB1, ZNF620, SLC6A10PB, ANGEL2, EYA3, ZNF44, STAT5B, TRAPPC2, EVC2, TTF2, DYRK1A, ZGRF1, LPIN3, SPTBN5,
BTN2A3P, TMEM214, VAX2, DCANP1, LOC90834, GTF2H4, TBC1D10C, ORMDL2, AEBP2, PAQR3, ZPBP, STARD7-AS1, FMO5, DDX17, SUZ12, MIR100HG, FAM182A, ABCC4, ACSBG1, KBTBD12, RLIM, NSMAF, PPP4R2, NDUFAF7, OSGIN1,
PRP4K, BLTP3B, TMEM132B, OR2A12, RLIMP3, GHRL, ZNF280B, TDO2, LOC100128108, CMTR2, GNS, FAN1, PEX11A, S100A5, NRIP1, ZNF287, PELI2, TAOK1, ANKS6, IDO1, PCDHGC5, RIPOR3, SFT2D3, BLOC1S5, NXF2,
MR1, RPL35A, H2AB2, SCRN1, STX19, AP4E1, NXF5, LINC00515, MESTIT1, CDX1, FAM114A1, WRN, FAT1, AQP4-AS1, LOC100131564, DCAF8, ATP1A1-AS1, RENBP, C16orf95, ZNF280A, SFXN1, ITGAE, KIRREL2, CA9, SPATA1,
DGKZ, ARHGAP42, H2BC11, OR10G9, ARSG, ZC2HC1B, ZMYM5, PRELID3A, METTL16, IL38, TAB1, DNAJC17, LYG1, ATP13A4, TNIP1, PHKA1, PDE3A, P3H4, RNF139, UPK3A, RFESD, FAM227B, DHX35, CNOT6, ACADSB,
PHLPP1, MLC1, RPL13AP17, C16orf86, CHRAC1, TARP, NUP98, OTX1, SH2D7, DEPDC4, PEBP4, PHKA2, CASQ1, BCLAF3, RSPRY1, SPANXA1, FMO1, ACE2, AHCTF1, METTL1, ATP6V0E2-AS1, ZNF407, SLC22A25, PTX4, POU3F4,
LOC81691, SLC25A16, PLXNC1, FAF2, PTGFRN, USP46-DT, BRCA2, CCNT2, HGSNAT, DEPDC1, SMG5, DDX18, MAN2A2, MKLN1, ASMT, RIMOC1, PKD2, KIF5B, TRIM9, PRC1, BICC1, TCHP, RPS6, GDPD3, LOC389199,
FAM76B, ZHX3, TP53, CD2, RTTN, FAAH2, C1orf185, PILRA, HORMAD2, NUDT7, BEND3, SSX3, KLK11, DCAF16, ECT2L, SLC12A3, SORD, TMEM200C, S100PBP, SLC35E4, ZNF80, LOC439933, FYTTD1, OGDH, COX15,
ZSCAN31, GPR75, KDM3A, ACAP2, GOLGA8EP, PARN, PSD4, PF4, HERC6, FKBP9P1, PRDM16-DT, CYLC2, GPR39, LOC283588, VASH2, ACOXL, CEP95, ADAMTS7, BMS1, SMUG1, SFI1, MAP3K14, PLEKHM1, ST20, ITGA7,
IGSF22, CCL8, PJVK, PHF13, DENND1B, TFAM, EPCIP-AS1, LOC283861, ZNF416, NFRKB, LOC401805, PHYKPL, REXO2, SUV39H2, WASHC5, JRK, LINC02716, DYNLT2, RCE1, EREG, CIP2A, PLAC9, LOC100130357, SIK2, RHAG,
N4BP2L1, ACTL6A, PABIR3, LOC338667, ADCK1, ZNF112, MRPS18A, ZNF284, LAMA3, CDKAL1, MTNAP1, AMY2A, PGGT1B, PLAGL1, LRP8, OR4C15, SF3B1, UHRF2, CSKMT, IRF2BP1, ATP11B, DENND6A, ZNF767P, METTL25, ZNF17,
SOX9-AS1, TRIT1, LRP6, WEE1, CPSF4L, FLT3LG, SCT, TJAP1, FANCF, PIK3C2A, P2RY1, GKN2, PEX10, PMFBP1, SNORD14E, RPS6KA4, SYTL3, SPG7, ADGRG6, KDM3B, ZNF502, AKAP3, ZNF788P, CCDC174, OR8U3,
ZFX, FLNC, AASDH, ZNF699, NCBP1, RYR1, RGP1, ZNF432, TIGD6, GATAD1, FIGLA, KAT2B, ZNF248, CLMB, CBLL1, PLAG1, SKIDA1, CEP83-DT, EXOC4, ACO1, SIX5, SENP1, LOC727820, CYB5R5, SACK1B,
JMJD4, MED20, KCTD15, PUS1, DDX52, VN1R1, RIOK2, FKBP14, HGFAC, SUGT1P3, RECQL, ZC3H10, POLR2D, SLC30A6, SDCBP, MGC70870, ABCB4, RPIA, SKIL, WBP2NL, HERC2P4, PRRG2, ZBED8, WDR76, MALT1,
CCDC71, GYS1, CEP97, NFKB1, MRE11, ACTRT2, SNTA1, PDCL, SNX13, ERCC6L, SLC25A21, GNG5, UGDH, ZNF530, FAM199X, SPANXD, NKAPP1, E2F5, RESF1, ZNF577, TRIM43, MLLT10, KANSL1-AS1, ZNF426, APOL5,
ZNF417, DHX15, ZNF568, MMS22L, DNM2, ZNF101, RETNLB, MYCL, STOM, TRIM6, TIA1, AGBL1, HEBP1, ROPN1, GGACT, ANTXR2, ZKSCAN1, DNM1P35, U2AF2, HDHD5-AS1, TTTY22, ACCS, NF1, AAK1, KLHDC7B,
TMEM236, GSK3B, PPP1R36, LOC100132306, YTHDF3, AKAP8, ZC2HC1C, ISG20, NOX1, HIP1, WDR36, ZNF688, ZNF300P1, RBM28, ROCK2, PCAT4, LOC441601, TBC1D2B, DERL1, PLCG1, SPRED1, HMGCL, TMEM97, ARAP2, GLB1L2,
PI4K2B, MED1, CALCOCO1, TAF1B, OR4F3, ZNF263, SUPT16H, WDCP, OTOS, CHKA, PUS3, GCG, HNRNPU, SLC25A18, TFE3, IFT56, LIX1L, USP38, WDR5B, GRHL3, KNL1, PIK3CD, TAS2R46, ZBTB25, LOC389831,
ZSWIM8, STATH, CHRNE, SETBP1, CD3G, RBMX, PRPS1L1, NAP1L1, OR4F21, RPS6KA5, ETV3, OR11H6, OR13C8, THAP6, WSB1, NFKB2, ZNF292, SAMD13, ABR, NKTR, SUV39H1, TSPAN31, TOP1P2, SPECC1, RPL27,
HOPX, HCG22, TMBIM4, SLC25A5-AS1, AMY1B, SMC5, F2RL2, KRABD4, OR8S1, MTR, PHC3, PSIP1, SDHAF4, TRIM13, ARHGAP12, ENPP7, PTPRZ1, OR1D5, KCNJ11, E2F3, VMA21, CKS2, CNTFR-AS1, SLF1, RAB37,
ATF7IP, EDEM2, MOCOS, SLC22A5, ING3, CBX1, UIMC1, AHCYL1, LAMA1, PLAC1, CMTM1, EEPD1, WASHC4, LINC00654, ENTPD5, ARHGAP5-AS1, KIF1B, DUSP19, GPR137C, SMAD5, ENGASE, TPTEP1, KRT9, TTC4, ANKFN1,
NUDT13, IFNL1, GAPDH, USP32P1, EEA1, SNHG12, SVIL, PAK1, ZNF549, OTUD6B, SLC25A44, SULT1C2, TBX10, MOG, LOC100288798, SLC35D2, CARMIL1, RALGAPA2, LURAP1, MOB3A, GIP, GPC6, MSGN1, CLDN25, POTEE,
JPX, MUC21, NR2C1, KLF3-AS1, ARK2N, TASOR2, H2AC16, MTLN, PAG1, RAD54B, SLC15A4, IRX3, PRPF4, TXN2, RAB3GAP2, TGDS, ZC3H11A, SMURF2, CCDC66, SGK3, QSER1, NDP, CCDC8, DRC3, LINC00479,
ACSS3, ERI2, ELOVL3, DOC2GP, GOLGA8O, PEX19, TTPA, GALNT2, ZNF605, SPATA22, MXD3, CCND2, CMAHP, TYW1B, CLDND1, SLC16A12, FANCM, PAQR8, ELAC1, CASP3, ETNK1, HHLA1, ANXA7, ZNF180, KRTAP25-1,
ZNF445, SFTA1P, ZNF501, GSTO2, TSPY1, GAS1, GNA13, UGT3A1, LOC399900, ZNF423, HIPK1, GTPBP6, SLC16A4, HAUS6, MAPK1IP1L, LOXL3, FCF1, TTC24, EP400, TMEM132D, FABP5P3, SLC25A37, UTP14A, NAT2, MAN2C1,
ZNF510, ZNF784, MRO, ANKRD26, TEDC2, CLCN3, LMF2, GLDC, ELP2, MIR9-3HG, NCAM1, KIF14, ZNF717, SENP2, KAT6A, LINC02913, NPAT, PUS7, MAMDC2, CBL, CLEC2D, SOCS1, MEIS2, FIP1L1, ZNF75A,
IFT81, NFATC4, LYN, FKBP15, IGDCC3, KICS2, TBC1D2, PHLDA1, SKA3, ZNF704, SRMS, TMLHE, PPP6C, EFHC2, KDELR1, MICAL2, CRYBA4, IL18, RHEB, ZNF410, CDK13, GNG12, RHBG, DGCR8, SLC25A40,
HERC5, INPP1, PAX8-AS1, ZDHHC15, CDIN1, ROPN1B, ACACA, LRRC30, CDYL, JUN, ARIH2, ZNF433, CLSPN, BROX, ZNF200, IPO5P1, RNF149, WDR49, ZFHX4, RAD52, RBM22, FRS2, TNNC1, PEA15, WBP1L,
HAPLN1, GOLPH3, CA12, TMTC3, RMP64, DPPA5, OR7E36P, STK26, TRIM21, ZNF121, CSTL1, MKS1, ZNF280C, STXBP4, CEACAM7, ZNF225, UNC119B, ZNF586, PRSS54, BRD8, TMEM235, THYN1, SLCO4C1, STRADA, H4C13,
CDCA5, HUWE1, PEX12, PPP1CC, CASP1, TRIM45, POLDIP3, NEK1, SLC35F5, TIGD5, KMT2A, UTP11, SUPT20HL1, BRWD3, MYSM1, ZMAT1, SMG6, RSPH14, PLEKHN1, SACK1D, ZNF766, WAPL, CSF2RB, OFD1, DTX3L,
ASF1B, KCNN3, MAPKAPK3, H2AC15, DSE, LRP2BP, MGC16275, TP53TG1, CDKL3, TONSL, TTR, TEX29, TMEM98, GLTP, PARGP1, SMCR8, LPAR4, TLK2, RBPJ, AFF2, LOC199882, TREML2, NAPEPLD, RDM1, CRLF3,
PPIL3, CREB3L4, HADHA, LIFR, TLR10, ZRANB2, EQTN, MCM8, C5orf24, GALNT16, SLCO1B7, LINC00687, KCTD11, EPC2, TNPO1, ANAPC1, RBBP5, CCNY, RCCD1, HSPG2, ZNF14, SPAG9, ADAM22, BCL10, BARD1,
OR1L3, ANKRD44, LINC01089, TIFA, INTS4P1, NOTCH3, MMP19, PTK7, TAF8, KLHL27, MNAT1, TMEM168, HFE, MIR9-1HG, MGC16025, LINC00339, ESCO2, LY6G6D, CNKSR3, RYK, SOX30, FGFR3, FABP5, TBC1D26, ARAP1,
C2orf68, SLC13A1, SLC2A10, CCDC177, KCNA10, KLF6, PLEKHF2, ZNF526, NKAIN3, AOC4P, SRPX2, ZFY, DNAJB2, NAT1, CKAP2L, H3C6, MEGF10, PCDHB3, ACP6, PEF1, ARL5B, IVNS1ABP, TTBK2, TOB2P1, UBA7,
ZBTB46, ARL10, AMOTL2, CC2D2A, RPL7, SFRP1, NALCN, ATP2B4, PTGR2, SLC17A3, ING1, GAFA1, AAMDC, OR7G1, HECTD4, SLF2, NSFP1, CLEC2A, ZHX1, INO80C, STARD6, SLC16A9, PDE1C, ITGA2B, ALB,
DOCK8, CCL5, CDKN2AIP, SINHCAF, ESPL1, FBXO11, DNAJC27, CASP8AP2, ELOVL2, DPH5, CYP17A1, COL9A1, ALG14, TXLNG, LINC00242, TP53INP1, MYNN, BNIPL, RBM12, CEMIP2, SRSF3, HP1BP3, EIF3J-DT, OR8B8, TFPI,
SP140, ABRAXAS1, PRSS33, CALHM2, CTH, PIBF1, ZIK1, PPP1R12B, NPL, ZSCAN22, TRAPPC2B, ZBTB24, S1PR1, EGF, LOC100128979, CEP78, ENTREP1, H2BC18, FAM53B, CIRBP, BET1L, CTBP1-DT, HBS1L, WTAP, CHDH,
LYPD2, ACTL7A, LOC389033, MEAK7, METTL13, RDH10, C20orf96, HHAT, CCDC61, GPC4, PPFIA1, MTIF2, TRAF2, KIF4A, GPN2, CEP85, CDK4, TRAPPC6A, DIAPH3, ZNF585B, C10orf67, PIGW, PWWP2A, STX2, CFHR1,
C5, GCFC2, STK17B, YWHAE, IDUA, TEX26, PPP6R3, CLDN14, PPBPP2, MS4A12, SP3, LOC729088, BFAR, MED26, DNAJC15, THPO, ZNF155, CLHC1, ISLR, SKIC3, IQGAP2, TMEM68, SSR3, MARS2, PAH,
GOLGA8A, MTARC2, MLLT3, TEAD1, INTS1, CCDC190, GNGT1, EDRF1, ITGB8, ZCCHC4, SLC10A1, SLC38A9, NEUROG1, PLIN3, CWC25, SLC37A4, RUSC1-AS1, PLEKHG4B, ALDH3A2, ZNF599, MIER1, ITGAX, LOC100288367, H2AC12, ZC3HAV1,
RLF, RLN2, DHFR2, CLEC16A, UCA1, ZFYVE16, SPIRE1, FOXM1, TEX38, ZNF846, NHLRC3, BUD13, OR6C76, NPY6RP, EPM2A, SOAT1, ILDR2, PHF6, GLB1L, MCHR2, SLC37A3, APOBEC3B, TMEM41A, CCDC18, ZNF268,
MTRR, TNS3, RPL8, RBIS, WAC-AS1, PYGL, ZPBP2, PPIAL4A, MOXD1, ZBTB12, WDFY3-AS2, ACP4, FOXD1, FERMT1, ATPSCKMT, DHRS4L1, LRRC37BP1, IL33, BEX2, SEMA3B, PCDHGA7, LINC00957, GPX3, HELQ, NEDD4,
THUMPD2, CCDC59, C1QL4, TPR, GOLPH3L, TMEM60, NUP133, LOC100130700, LINC00471, KIF7, NSMCE4A, AMMECR1L, SLC10A7, LRRC3B, GRAMD1C, MEST, ARID2, DTL, FGGY, ABCA4, SERPINF2, TICRR, FBXO8, DTWD2, P4HA1,
SLC1A2, ANO9, LDLRAD3, RARRES1, SFMBT1, PRICKLE3, C2orf76, DHRSX, TMEM158, POFUT3, DVL2, TGM5, CRYAA, IL4, RBMS2, MRPS35, SPECC1L, TRIM46, ADAMTSL4-AS1, CWF19L2, ELL3, SLC25A5P1, P2RY13, TMEM253, TXNL4B,
THAP5, POLR2G, OR6V1, PRTFDC1, ANKRD40, LRRC58, NFE2L2, CDH26, LOC286359, ZSCAN12P1, OR2T27, BEST3, OAF, GOLIM4, C6orf120, SOX3, UNC5CL, RABGAP1L, CDK5RAP3, ARHGEF6, GPR180, DEK, POLG2, LRGUK, HMMR,
DCD, H1-3, PRMT3, DIPK2A, GLO1, PRF1, NOTCH2, TEX30, SOX9, EPHA3, FKBP7, NHSL2, ZNF35, HIF1AN, NEK3, ERBB2, ZNF691, CLCA1, HVCN1, MON2, SMA4, VMAC, ITIH1, DLG1, RLN1,
SAYSD1, CLN5, RECQL5, OR51M1, VSIG10, EZR, CFL2, TRIM52, NEURL3, MTTP, HTR2A, ACADL, WARS2, AGAP4, H2AC6, RBM3, PHEX, DENND5B, GMPPB, SNX24, CCDC102B, MYH11, TMEM184C, TOGARAM2, PGAP1,
CSTF2T, CABP2, ICE2, WDR91, SAMD4B, TRIOBP, MYEF2, PLEKHG4, USP53, BTN2A2, AJM1, SPG11, RO60, C21orf58, LINC02880, ELMOD2, TRIM26, TAS2R7, SRSF11, BDNF-AS, BANP, TCAIM, SLC26A1, YAP1, HIGD1C,
LOC100288908, ZNF597, PDLIM3, VPS36, COXFA4L3, PCBD2, RHOBTB3, BAZ1B, EHMT1, ZNF197, NCSTN, TOB1, MEPCE, AK4, DDX60L, NKRF, YTHDF2, ZNF419, LARP7, ITGB1, MED28, VGLL4, MOSPD2, MTMR1, DPY19L4,
FBXO30, BBS10, FANCD2, ETAA1, C2orf72, PDGFD, ATAD5, H2AC13, HERC4, PCBP1-AS1, LOC100128922, SFT2D2, CA13, CTAGE6, OTOA, PTPN21, TRAM2-AS1, PLIN4, LPIN2, OSBPL11, TRIP12, MIA2, EIF5A2, ATP6V1E2, PNP,
OGT, TOPORS, CRYL1, RASGRP1, RANGRF, AZI2, HSD17B3, FCRL5, ARMH1, NRARP, REST, LOC100129831, SEMA5B, ARHGEF39, H2AC1, C11orf86, HSDL2, ADAM21, ARHGEF40, SLC25A2, RPL19, GTSE1, TRIM4, PGLYRP4, SERINC2,
DCC, MIR9-2HG, LINC00977, SIRPG, RPE65, SLC12A9, ZNF480, RMI1, GID4, H3-4, EPHA5-AS1, SEPTIN10, ABCC11, CNN3, RFT1, EBLN2, USP26, LINC01556, SNCAIP, PRPH2, AKR1D1, RIOX2, BBS4, SPANXN3, TMEM161B,
NRF1, TNFSF8, ADHFE1, ARID5A, ODR4, SFPQ, LOC401052, RPL13AP6, H1-5, WDR86-AS1, TMPRSS4, NAB1, AK3, APLF, PPP4R3A, ASB3, UXT, VCAN, RPS6KA6, SSR2, DNAJB8, SHOX, HYAL1, CHST3, MICB,
MYORG, ATAD2B, ZCCHC3, ZNF84, KRIT1, GMPS, NT5C, MACF1, USPL1, ZNF205-AS1, ELANE, IRAK3, ZNRF2P1, LINC00997, BTN3A3, FLJ38668, DSEL, AURKA, DLL4, SETD7, POLR3C, C12orf60, IL37, GNRHR2, URB2,
BCAS4, CDKN2A, OR7E24, NEGR1, TFAP2C, POT1, MMP15, NNAT, FBXL14, SLC25A20, HAUS3, LLPH, CDC42EP3, RAD51C, RUVBL1, OR6Y1, KRT15, FGF23, TKTL1, RPS9, CHAC2, CELSR1, GLI2, ACVR2B, USP1,
SCO1, H2BC5, SPACA3, PRKD3, HINFP, FOLH1B, H2AC4, TFAP2D, LOC283701, C12orf56, TNC, ZSCAN10, FCER2, TMBIM1, GLI3, TXNDC11, TGIF2, OSGEPL1, HACE1, SOX4, H2BC8, CCDC141, ZNF195, EGFR, TLX1,
SLC44A2, KDM6A, LRRC57, CHST10, ARL13B, PLK1, CNKSR2, ZFP14, PLEKHA7, KRTAP6-2, SPRING1, RAB9A, TBC1D1, TMEM38B, KCNK15, PPBP, NEXN-AS1, PRDX4, DIP2B, TMEM263, KCTD20, INSIG2, OR6C65, PRRC2A, DRP2,
PYGO1, BTN2A1, EZH2, DOCK1, ZNF837, FBXO47, CRTAP, ESYT1, CPXM1, ADD1, TYRP1, TULP3, SERTAD4-AS1, MIRLET7BHG, LOC100132977, H4C2, FAHD2B, CRIPT, CLNS1A, CKAP2, ARHGAP5, FNBP1L, NUSAP1, PHTF2, KRTAP10-7,
CEP57L1, GABPB2, CUTALP, SEC22B, SCAF11, GPR107, RPA2, LCA5, IRAG1-AS1, KLHL42, NEDD1, ZKSCAN2, OR7E156P, ELF2, FKBP9, SEPTIN7, RPS14, DAXX, MPDZ, ZNF451, TAS2R9, SLC4A7, STK39, HDLBP, ATP1A2,
MCM3AP-AS1, DCAF17, SLC5A5, EEIG1, KIF15, TSN, CDO1, ACTR8, PAWR, TDRD6, IFI44L, ZNF300, GPR149, IQCB1, RPLP2, TBXT, VPS4B, FAM120A, NAA16, FOXA1, ANGPTL2, CCDC77, LBR, CDC40, CALU,
FOXE1, MTRFR, CENPM, PFKFB3, SEPHS1, TENT2, PMF1, VWA8, NUDT22, ST7L, CLK4, LOC79999, CRNKL1, OR2H2, C1orf226, LIN28A, INTS15, MAP3K12, MAK, ATRAID, NEDD9, H1-2, CEBPG, CEP55, FGF14-AS2,
SWI5, NEUROG3, WDR48, PMP2, FAM111A, ANKRD18DP, TAP1, ADRA2B, CDHR1, PRORP, SGO1, TLR3, SCRG1, CHRDL1, HEMK2, IMPACT, CLVS1, SBNO2, ACY1, TMEM181, PRO2012, PPP2R5A, CTSF, ZNF24, PODN,
RBPJP6, PLCB4, ANKRD20A9P, CNPY4, SOX15, OTUD7B, TSR1, FUT7, NOTCH2NLA, ZNF222, ZRANB1, OR7D4, H2AC8, ISLR2, THAP9, DDX3Y, KRCC1, DARS1, CDCA3, SRSF1, UBE3D, SNRPD2P1, SLC9A4, PTTG1, LONP2,
TFB1M, ADCY7, AURKB, PRKCQ-AS1, CEP152, PLCE1, NNMT, SMC2, KIF18A, KIR2DL1, RNF180, ADAM8, HACD4, RNASE10, TCL1B
